Relations of Homo sapiens RPE65 in curated interaction databases, through Pathway Commons

RPE65 interacts with CCT2 (BioGRID) [PMID 33961781]; CCT3 (IntAct/BioGRID) [PMID 28514442]; CCT6B (IntAct/BioGRID) [PMID 28514442, 33961781]; MYO7A (IntAct) [PMID 21493626]; PSMD13 (BioGRID) [PMID 24849605]; RBP4 (HPRD) [PMID 15009723]; RNF123 (BioGRID) [PMID 29676528]; SLC27A1 (BioGRID) [PMID 20356843]; ZMYM2 (IntAct/BioGRID) [PMID 28514442, 33961781].